Organism: Homo sapiens
Source: miEAA, GO Annotations indirect mature

microRNAs (154):
hsa-miR-511-3p, hsa-miR-675-3p, hsa-miR-6844, hsa-miR-561-3p, hsa-miR-548g-5p, hsa-miR-4510, hsa-miR-6849-5p, hsa-miR-34a-3p, hsa-miR-4523, hsa-miR-377-5p, hsa-miR-18a-3p, hsa-miR-4658, hsa-miR-139-3p, hsa-miR-454-3p, hsa-miR-4511, hsa-miR-8068, hsa-miR-3157-5p, hsa-miR-6760-5p, hsa-miR-1238-5p, hsa-miR-190a-3p, hsa-miR-4713-5p, hsa-miR-342-5p, hsa-miR-30a-5p, hsa-miR-484, hsa-let-7c-5p,
hsa-miR-769-3p, hsa-miR-1321, hsa-miR-3146, hsa-miR-4295, hsa-miR-6127, hsa-miR-1468-3p, hsa-miR-3666, hsa-miR-301b-3p, hsa-miR-516a-3p, hsa-miR-3175, hsa-miR-3155b, hsa-miR-630, hsa-miR-4744, hsa-let-7b-5p, hsa-miR-4282, hsa-miR-4311, hsa-let-7g-5p, hsa-miR-4758-5p, hsa-miR-6873-5p, hsa-miR-186-5p, hsa-let-7f-5p, hsa-miR-4739, hsa-miR-548x-5p, hsa-miR-4693-3p, hsa-miR-7847-3p,
hsa-miR-4756-5p, hsa-miR-6130, hsa-miR-138-1-3p, hsa-miR-320a-3p, hsa-miR-7106-5p, hsa-miR-506-5p, hsa-miR-6895-5p, hsa-miR-1276, hsa-miR-548aj-5p, hsa-miR-16-5p, hsa-let-7e-5p, hsa-let-7d-5p, hsa-miR-133a-3p, hsa-miR-4691-3p, hsa-miR-6077, hsa-miR-6499-3p, hsa-miR-4764-3p, hsa-miR-19a-3p, hsa-miR-149-3p, hsa-miR-8081, hsa-miR-4537, hsa-miR-297, hsa-miR-548aw, hsa-miR-1-3p, hsa-miR-3149,
hsa-miR-6129, hsa-miR-26a-1-3p, hsa-miR-548f-5p, hsa-miR-6883-5p, hsa-miR-4458, hsa-miR-1247-3p, hsa-miR-516b-3p, hsa-miR-3150b-3p, hsa-miR-4728-5p, hsa-miR-130a-3p, hsa-miR-301a-3p, hsa-miR-6082, hsa-miR-4480, hsa-miR-2467-3p, hsa-miR-650, hsa-miR-5011-5p, hsa-miR-130b-3p, hsa-miR-629-3p, hsa-miR-3155a, hsa-miR-6797-5p, hsa-miR-6511a-5p, hsa-miR-19b-3p, hsa-miR-567, hsa-miR-548o-3p, hsa-miR-34a-5p,
hsa-miR-194-5p, hsa-miR-1910-3p, hsa-miR-1277-5p, hsa-miR-4257, hsa-miR-4307, hsa-miR-570-3p, hsa-miR-6827-5p, hsa-miR-544a, hsa-miR-892c-5p, hsa-miR-196b-5p, hsa-miR-527, hsa-miR-3924, hsa-miR-765, hsa-miR-449b-3p, hsa-miR-3133, hsa-miR-125a-3p, hsa-miR-3682-5p, hsa-miR-6086, hsa-miR-4500, hsa-miR-4784, hsa-miR-503-5p, hsa-miR-196a-5p, hsa-miR-323b-3p, hsa-miR-6856-5p, hsa-miR-6133,
hsa-miR-15a-5p, hsa-miR-6785-5p, hsa-miR-1249-5p, hsa-miR-580-3p, hsa-miR-6801-5p, hsa-miR-26a-2-3p, hsa-let-7a-5p, hsa-miR-6516-5p, hsa-miR-223-5p, hsa-miR-9500, hsa-miR-6814-5p, hsa-miR-877-3p, hsa-miR-3681-5p, hsa-miR-6758-5p, hsa-miR-744-5p, hsa-miR-3612, hsa-miR-583, hsa-miR-6867-3p, hsa-miR-98-5p, hsa-miR-7162-5p, hsa-miR-6515-5p, hsa-miR-6790-5p, hsa-miR-1323, hsa-miR-203b-3p, hsa-miR-518a-5p,
hsa-let-7i-5p, hsa-miR-455-3p, hsa-miR-6793-3p, hsa-miR-1909-5p

microRNA set: proton transmembrane transporter activity (GO:0015078)
